GO term: protein deglycase activity
Species: Escherichia coli K-12
Database: Gene Ontology annotations
Description: Catalysis of the removal of a sugar or dicarbonyl from a glycated L-arginine, L-lysine or L-cysteine residue within proteins that have been attacked and modified by glyoxal or 2-oxopropanal.
Identifier: GO:0036524
Synonyms: glyoxylase III
Parent terms: is a hydrolase activity, acting on carbon-nitrogen (but not peptide) bonds, in linear amides; is a catalytic activity, acting on a protein
Aspect: molecular function
Evidence codes: EXP inferred from experiment; IDA direct assay; IEA electronic annotation

Genes annotated directly (3):
- hchA (protein/nucleic acid deglycase 1): enables, IDA PMID:26102038; EXP PMID:26774339; IEA
- yajL (protein/nucleic acid deglycase 3): enables, IDA PMID:26774339; IEA
- yhbO (protein/nucleic acid deglycase 2): enables, IDA PMID:26774339; IEA
